Organism: Homo sapiens
Source: Harmonizome dataset DepMap CRISPR Gene Dependency
Set type: cell line
Association: gene-cell line associations by sensitivity of cell line to gene knockdown
Measurement: relative cell proliferation

Genes (978):
LRRC19, TMEM45A, NXPE1, MTMR2, STK26, ADAM32, AKT3, RAD9B, IFTAP, OTX2, DNAJB7, GPR21, ADNP2, CCDC148, ZNF43, CLTRN, SPEF2, DLG3, FASTKD2, OTUD4, SMIM19, ISL2, ZNF501, GLRA3, PLEKHA3,
ANGEL1, SPATA17, CCNYL1, DEK, EVI2B, CMYA5, GPR22, RGS7, FKBP5, IFNA8, ZNF585B, TINAG, ZC3H12C, TNFAIP1, PPP2R2B, NPY1R, FSHR, MCF2L, CCDC66, ARHGAP35, RXYLT1, RORB, SGCD, TBC1D19, PLD5,
DNAH14, LPAR6, ACAP2, ATXN3L, AKR1C3, STX7, BAZ2B, HMCN1, KERA, FBXO25, VWC2L, USP12, FAM24A, ARAP2, METTL9, ZNF300, LHX4, AHSA1, DORIP1, CNGA1, MEPE, C1orf87, RALGAPA2, GKAP1, SPATA7,
MTNAP1, PARP8, CCNE2, NUCB2, RWDD2B, DNTT, FAM133A, TMEM68, SCLT1, CD86, GHITM, NMI, C1S, DRC8, ALDH9A1, APOBEC4, ME1, LPGAT1, ZBED8L, PPFIBP1, PSTPIP1, XPNPEP3, CD302, TEX19, HMSD,
UBE2U, SAXO6, STARD6, RAD18, TRMT11, RGS11, EYS, NHLRC3, TASL, ARFIP1, ANKRD1, MUCL3, BSG, MOSPD1, STPG1, SOX4, CCDC30, RFPL2, ZNF10, TNFSF13, CLGN, PROKR2, EEF1AKMT1, PIK3R1, ZSCAN4,
NUCKS1, RFESD, BMP3, RBM45, SMIM8, ADGRV1, CPXCR1, RAD52, CSTA, AMPD1, GANC, BCAP29, RBM7, ZNF800, UGT1A5, DEPDC4, CALR3, OFD1, HACE1, BPNT1, DTNB, MICU2, RALA, TMEFF1, SLC25A40,
PELI1, HSF2, SPANXN2, SPOP, RAB27A, CATSPERE, ERI1, SIK2, ZFP28, PPP3CB, TTC12, C6orf163, CEP57L1, HLTF, PFKM, MIXL1, ST3GAL6, SH3GL3, RHOBTB1, IZUMO1, MAN1A2, ARMC3, DYDC1, CD59, ATP11C,
TRMT13, CD163, SEC22A, ANGPTL5, BKGD, RSAD2, ZNF844, HACD4, PSG11, CCDC110, CETN3, PIAS2, HDAC1, PSME3IP1, RCN2, FLRT3, MSX1, KCNC1, IFT20, C11orf58, IFIT1, DYNLT1, CREB3L4, ZNF654, RRP8,
RBFOX1, THAP2, TSPAN5, ADAP2, GPAM, IL26, CYP3A43, EIF4ENIF1, PLPPR1, CIPC, S100G, ZNF529, MTRES1, ARSJ, RAD51AP2, GPR18, DLG2, YIPF4, DDX50, SPANXN3, ASCL2, DKK3, IRGM, RGL4, AXDND1,
DDX17, ARL14, ZNF564, RAP1A, FABP2, ARHGAP24, ADGRL4, DNASE2B, DYNC2LI1, ZNF69, NXF3, TBC1D32, TXNDC16, ZNF880, AP1S2, UBE2E2, TIGD4, TMEM50B, DRC1, MYH4, PDE6D, PDZD9, PRR3, IFNA5, CYTH1,
CTPS2, ALOX5, AFAP1, PDE1C, MMP8, SAAL1, SLC35G1, MKKS, C11orf65, PPP1R42, ENTPD7, PRKAG2, ABCA1, RBM44, PAPOLG, TMEM156, NMRK1, ACAT1, ERG28, MGAT4A, SEC14L2, PGBD4, ZNF484, HIVEP3, CCNT2,
TCEAL7, POGLUT3, PCSK5, LSM1, PRKD3, TPH1, NPVF, TAS2R39, ODF2L, GLRA2, ANO6, ZNF136, PHLDA1, COA8, CAPZA3, KISS1R, SELENOK, POC1B, FPR3, IFIT5, CAAP1, TLCD4, ARL4A, OPALIN, NRCAM,
ZNF790, LIPJ, DSG4, MLLT3, CAMK1D, TBC1D8B, MSI1, MRPL42, CNTN1, TEX26, ADAM21, DAZL, ADAM9, CXCL11, OARD1, C7, SPIN3, SFTPA1, PDE2A, PRPSAP1, IFT52, SAT2, CASP3, NUDCD1, NXPH1,
SCGB2A1, LEKR1, ZFYVE1, CTSK, KIAA0753, MAPK1IP1L, GLOD4, ZNF124, CARD18, IL1RAPL2, AZI2, WFDC11, ARNT, VDAC3, PCMTD1, FKBP7, ZNF534, SGSM3, CFAP47, ZNF845, BNIP3, S100B, TAS2R42, NDST4, C9orf153,
TOM1L1, SLC38A11, NIPSNAP3B, TMEM135, ABITRAM, LRRIQ1, PCSK2, ERCC4, MYCBP, ATP8A1, CACNG6, MIEF1, APOBEC1, INIP, ASCL3, MAN2C1, SLC10A5, CETN2, TLR7, SAA4, AFG1L, CHEK2, KIF3A, RWDD1, COL9A1,
COL4A5, NUP188, TMEM232, MIA2, STPG2, CEP83, USP15, ALDH1A2, GSTA5, KRTAP19-1, FYB2, RBM43, NSUN3, HIGD1A, EVI2A, PHYHIPL, IL37, CREBBP, DENND5B, FHL5, ZNF823, FBXL4, CEACAM4, LRRN1, IL5,
ASB17, IL2RA, C9orf85, SERPINB9, DPYSL3, STAM2, MS4A6A, MMAA, ITSN2, CEP70, ADD3, RAP1GDS1, VTN, KMT2E, ZNF430, CFL2, SNX6, SULT6B1, TBCEL, DERL3, TAF11, CFAP97D1, HPR, IFRD1, ITGA8,
PRKG1, PPP6R2, FGF21, MATCAP1, HDAC10, C8A, MRPL30, ZNF486, ZNF839, CYP4F12, KLHL22, ENTHD1, TMOD3, S100A10, TMEM126A, WFDC9, CD96, KIF2B, TIGAR, AGTPBP1, ESYT1, NEK7, SVIP, CFAP69, SULT1B1,
BMPR2, NRBF2, PDK1, MAP3K3, ZNF594, HSPH1, IPCEF1, BACE1, GLP2R, LRRC4, BIVM, SLC16A1, SCIN, RUNDC1, GABRA1, PCDHGA6, FAN1, ADAD1, ARHGEF3, OPN5, ZNF540, AP5M1, HNRNPH3, LIN28B, CTH,
TDRKH, ERI2, FAM222B, TSPAN2, ABHD3, UBXN10, UGGT2, MRPS33, SHOC1, NIT2, ZNF816, FRK, CCDC90B, KDM4C, TMEM117, GRIK1, NUDT9, STX3, MTIF2, PCNP, HLA-DRB5, GLB1, TMEM14B, ERC2, SHC3,
COPRS, ARPP21, ZNF234, LGI1, STK3, C5orf52, ORC2, ARL1, TSPAN19, ZNF165, TAS2R43, MTA1, RGS13, SERTAD4, SKAP2, CEP20, PIGK, CCDC190, RRAS2, RAB21, CHN1, TPD52L1, CACNA2D1, ZFYVE9, C1orf146,
STK24, TMOD1, RNF11, SLC6A4, STEAP2, TSGA10, LMBR1, MTFR1, CRISP1, C17orf75, CEP135, PLPPR4, TMEM168, CSRNP3, TRIM23, RMND5B, GHRHR, HIKESHI, RPL22L1, SCARF1, FOXN1, CXCL9, ACP6, TMPRSS15, ME2,
ATXN1L, ZC3H15, GPR149, CD9, ATP5MGL, NRN1, EBLN1, FAM241A, BBIP1, LRRC2, SPZ1, ZNF587B, IFT88, SOX12, SUCLA2, CTSL, CRYAB, TAB3, PLA2G7, C1GALT1, BHLHA9, DIP2B, INAFM1, PDE3B, ZNF70,
KCNH5, YTHDC2, CCR5, PIP4K2A, ZBTB37, MICOS13, CCDC121, FILIP1, ZNF585A, PAPPA, SGPP2, FGF12, UGT2B15, TERB2, ZNF570, SPMIP10, THRAP3, PGM2L1, SCAF1, PIK3C2G, UBE3D, AKR1C2, DPP8, ZNF232, RGSL1,
APBB1IP, MTERF2, ZNF658, MAPKAP1, PARP6, RERGL, SLC30A9, CPSF7, FAM153A, PCGF1, CYP19A1, ZFAND3, POLI, BTBD3, KDELR2, KLK1, GLT8D2, ADAM17, PCMTD2, KRTAP24-1, WFDC13, FOLH1, BABAM2, SLC67A1, MARCKSL1,
ARV1, CCPG1, TRPC5, FBXO9, AADAT, ZPBP, ARNT2, C12orf42, GRAMD2B, MRGPRX2, SCRN1, NTMT2, PRDM7, LATS1, ZFP69, SLC16A7, CCDC175, GXYLT1, CPAP, NDUFAF5, CAPNS1, BSN, FBXO43, MAGEF1, HOOK1,
NFX1, TCFL5, MNS1, TLX3, CLEC4E, TMEM192, PRKCA, PIKFYVE, CFAP95, CATSPERT, ADAM2, CMC1, SERPINC1, CHL1, MDGA2, ABCA12, RNF141, N4BP2L2, CER1, NFATC2IP, ANKRD11, ANKRD50, LDB1, CFH, DNAH12,
NSUN6, ATP5MK, SYNC, GBP2, TMEM244, ARRB2, ARMC1, WHAMM, CYP2R1, ARPC5, ATP5MJ, DSC2, RABEP1, FRA10AC1, MRPL40, CCDC122, LRRC34, CHRM2, PHYHD1, ERO1B, SLC38A6, ZNF461, PRKAR2A, FBXW9, CLDN10,
CSTL1, ANGPT1, UBE2Q1, PPP3R1, RNF148, DESI2, HK2, TC2N, SPTLC3, ZBTB18, APPL1, CTNS, SCYL3, NARS2, RNF182, CEBPD, DNAAF5, SFXN4, STK4, LARP4, ZNF639, CLINT1, TMEM184C, SLCO1B1, C3orf62,
PIGW, BPNT2, PIWIL1, YIPF1, USP25, PARPBP, ATP6V0D2, B3GAT2, VAMP4, KLB, ARSK, TRAFD1, FGGY, CRYBA1, TIAM2, CSMD3, H4C2, L3MBTL2, METRNL, LHFPL4, PCDHB14, CATSPERB, P4HA1, CALM2, HINT1,
SMDT1, PVALB, ATP2B4, HBS1L, POGLUT2, BAG5, RUNDC3B, CENPO, H1-2, EZH2, SMURF2, NGRN, INTS13, APOOL, TRAPPC13, RORC, CMTM3, ZNF582, OCIAD1, ZNF480, CACNG2, PARP11, CCDC117, MTF2, ZNF175,
CFAP299, CALCOCO2, FXYD6, AHCYL2, MPV17L2, ZNF860, ANTXR2, BTBD7, OGFOD1, NR1H4, EFNB2, EIF5B, HNRNPA0, OTUD6B, UNC119, BCL2A1, CLEC9A, CCDC43, ELOVL4, RAVER2, BEX3, HNRNPA2B1, MEI4, DAPK3, LZIC,
GLIPR1, CTXN1, SLC7A13, SCEL, CEP290, NUDT17, CHCHD3, HSBP1L1, SEC14L4, TTC14, CCDC38, CMC2, PDSS1, DIPK2A, ZNF189, ARMC12, NCK1, ARHGAP8, ACAD9, E2F3, SPRYD7, STAU2, PGAP6, MROH9, GDAP1,
HYCC1, TENT2, DRC10, TEX36, GABARAP, EXOC2, ATL1, RELCH, THAP5, GZMM, PLCB4, CEP55, CASP10, ZFP30, FH, SMG8, NAP1L1, MRRF, ZFP14, PRMT2, SERPINA10, ANKMY2, PIK3CB, CNTNAP4, MRO,
EGFL7, BBS10, MARK3, PRUNE1, COXFA4L3, MRPS30, USP45, RPGRIP1L, IRAG1, CCL7, TGFBR1, FNDC8, AMZ2, CAPN15, SUSD4, LMF2, FGF7, FUT5, ACSS2, HYDIN, CBLN4, FAM181A, LIN7A, AKAP14, FAM169A,
SLIRP, CXCR2, REL, P2RX7, QSOX1, ADAMTS1, PANK2, RNLS, NEUROD1, NAA60, ANP32B, PRSS55, IGSF1, NLRP2, LIAT1, AMT, ZNF780A, THBS3, EOMES, ARL10, TARS3, MRPL48, OSBPL8, ARHGAP32, GPBP1L1,
PCCB, CEP19, TBK1, ZC3H6, PRKCQ, AKAP10, SH2D4A, TMX1, AOC2, IL31, RARB, ANO10, RCOR1, LEPROT, ZBTB41, CLK2, KLHL41, IL12B, SLC2A14, NAALAD2, ARHGAP10, TTF1, PRICKLE4, LRP1B, CERS5,
ZNF143, SNAPIN, MMUT, UBE2V2, FBXO6, VN1R1, THEMIS, FAM161A, SPANXN4, SAMD10, FEZ1, MIX23, IMMT, GDPD3, PRKACA, PPIP5K2, SLC16A4, FAM204A, PLCXD2, HSD17B12, COL20A1, PAH, ZSCAN20, BGLAP, LRRC31,
MOSPD3, ZNF212, RBM27, AGPAT5, EIF2AK2, CCR1, PUM2, TEFM, C1QTNF1, CPA6, C22orf15, ANKIB1, MT4, CALM1, CLSTN2, TUFM, PCDHA12, AURKAIP1, CCDC25, EGR2, NTAQ1, APAF1, SLC19A2, FAM228A, DYNLT3,
LIPN, DCUN1D4, CELSR2

Set: COLO684
Endometrial Carcinoma cell line (Cancer Dependency Map)
Link: https://depmap.org/portal/cell_line/ACH-000864
